centromere complex assembly (GO:0034508)
Caenorhabditis elegans, WormEnrichr library GO Biological Process AutoRIF Predicted zscore

Set type: genes predicted for the term from their co-expression with genes already linked to it

Genes (200):
pash-1, cdc-5L, htp-3, mtr-4, rga-3, rnr-1, hex-4, npp-8, wee-1.3, atm-1, fcd-2, smc-4, cid-1, mcm-5, T24D1.2, sin-3, rod-1, gpr-2, mus-101, dsh-2, top-2, gldr-2, C08F8.3, ulp-1, C49F5.6,
pole-1, heri-1, drp-1, npp-5, nmy-2, emb-5, rcor-1, syf-3, ctf-18, aspm-1, hrpk-2, mdf-1, zyg-9, isw-1, msh-6, hira-1, rgr-1, usp28, smgl-2, spt-5, R09A8.2, spd-2, lin-5, hcp-1, orc-1,
orc-5, sftb-1, rmh-1, apr-1, rpa-1, evl-14, morc-1, hrde-1, knl-1, bltp-2, apc-17, C50B6.3, hsr-9, cec-6, tftc-3, npp-3, dcr-1, swsn-2.2, T16G12.6, cdk-1, prp-8, smc-6, crml-1, mes-4, zyg-12,
mcm-6, icp-1, ccep-97, lex-1, duo-1, klp-18, gld-3, nefr-1, ifet-1, drh-1, lin-35, scc-3, meg-4, ani-1, zen-4, pig-1, T26A5.2, gip-2, tpp-2, kle-2, drh-3, cep-1, ctf-4, tim-1, citk-2,
sas-1, let-99, efl-1, ythc-2, capg-2, teg-4, syp-6, cku-70, hcp-6, mre-11, msh-2, bmk-1, hcf-1, plk-1, spd-5, btf-1, tbcd-1, cyk-4, sna-2, C28A5.2, mcm-4, sep-1, srgp-1, dpf-3, herd-1,
snpc-4, hcp-4, ddx-17, spt-16, wago-1, gon-4, smc-5, mip-2, F56D2.2, gsox-1, npp-6, eri-1, ubr-5, F26G1.1, dna-2, glp-1, prg-1, drsh-1, glh-3, klp-19, egg-5, Y105E8A.21, duo-3, Y110A7A.9, mcm-2,
pold-1, him-17, npp-10, imb-2, rad-50, pcn-1, npp-15, rpb-2, mcm-10, rcq-5, athp-1, ulp-2, B0205.9, xpo-7, rif-1.1, C28A5.1, ubq-1, klc-1, R144.10, F59E12.1, fzy-1, R11D1.1, scc-1, T07C4.3, mcm-7,
npp-21, mcm-3, smc-3, Y24F12A.1, set-24, hcp-2, him-1, par-3, ndc-80, ints-7, apc-1, orc-4, ergo-1, dut-1, nasp-2, nop-1, F40F8.11, lin-53, npp-14, mut-7, brf-1, dnsn-1, prp-31, met-2, Y119C1A.1
